# PMC5224920-elife-20722-fig4-data1.xlsx-CDK8 SE Transcription factor-Transcription Factors CDK8

Organism: Homo sapiens
Source: Enrichr library Rummagene kinases
Set type: gene sets mined from supplementary tables of open-access papers
Resource: https://rummagene.com/

Genes (118):
VDR JDP2 NR6A1 HIF1A SOX1 FOXO3 ASH2L NKX2-1 SOX9 TCF3 CDX2 STAT5A SP1 SOX6 PAX3 FOXO1 SMARCA2 DMTF1 STAT5B SMAD4 HBP1 SMAD2 PAX5 TERT MXD4
XBP1 NFIL3 KLF8 PAX6 SOX3 HEY2 LMO2 SP2 SF1 STAT6 SP3 SOX2 ETS1 ARHGAP24 SIX1 SPI1 BMAL1 RARA E2F5 BCL11B SMAD3 TAL1 CIC ZBTB18 KLF4
TCEAL7 NFYA PRDM5 AHR TAF1L ESR2 WT1 EGR1 NPAS3 EPAS1 SRF POU2F2 TLX3 RXRA IRF8 NANOGP1 RORA BTG2 SOX4 MSX1 E2F1 POU2AF1 ARNT HOXB9 SMAD1
THAP11 FOXM1 ATOH1 JUN RFX6 YY1 ZBTB16 CREB1 REST NAT14 GTF2B OTX2 GFI1 NANOGP8 STAT3 NR1I2 EBF1 GFI1B MYOD1 NR3C2 ERCC2 TBP CLOCK KLF2 UBTF
PPARA ERF PPARG FOXK1 USF1 TCF4 BHLHE41 NANOG TCF12 LYL1 PAX4 ETS2 E2F4 STAT1 YBX1 TAF1 OVOL1 CUX1

Study: PMC5224920
